Organism: Candida tropicalis MYA-3404
Source: Gene Ontology annotations
Aspect: biological process
Evidence codes: IEA electronic annotation

Genes annotated directly (1):
- FUM12 (Fum12p): acts upstream of or within, IEA

GO term: fumarate metabolic process
The chemical reactions and pathways involving fumarate, the anion of trans-1,2-ethenedicarboxylic acid, the diastereoisomer of maleate. It is a key intermediate in metabolism and is formed in the TCA cycle from succinate and converted into malate.
Identifier: GO:0006106
Synonyms: fumarate metabolism
Parent terms: is a dicarboxylic acid metabolic process
